absent alisphenoid bone
Mus musculus, Mouse Genome Informatics, Mammalian Phenotype annotations of single-gene genotypes

absence of the broad curved wing like expanses on each side of the sphenoid bone in adults; may exist independently in the young

Identifier: MP:0004458
Parent terms: is a abnormal alisphenoid bone morphology; is a decreased facial bone number

Genes whose perturbation gives this phenotype (4):
- Ift140 (intraflagellar transport 140): Ift140<cauli>/Ift140<cauli> PMID:24009529
- Mn1 (Mn1 proto-oncogene, transcriptional regulator): Mn1<tm1Ecz>/Mn1<tm1Ecz> PMID:15870292
- Prrx1 (paired related homeobox 1): Prrx1<tm1Tex>/Prrx1<tm1Tex> PMID:7758948
- Tgfb2 (transforming growth factor, beta 2): Tgfb2<tm1Doe>/Tgfb2<tm1Doe> PMID:9217007
